protein serine/threonine kinase activity
Saccharomyces cerevisiae S288C, Gene Ontology annotations

Catalysis of the reactions: ATP + protein serine = ADP + protein serine phosphate, and ATP + protein threonine = ADP + protein threonine phosphate.

Identifier: GO:0004674
Parent terms: is a protein kinase activity
Child terms with annotated genes: AMP-activated protein kinase activity (5); calcium/calmodulin-dependent protein kinase activity (4); cyclic nucleotide-dependent protein kinase activity (3); cyclin-dependent protein serine/threonine kinase activity (8); eukaryotic translation initiation factor 2alpha kinase activity (1); diacylglycerol-dependent serine/threonine kinase activity (1); MAP kinase activity (5); MAP kinase kinase kinase activity (4); pyruvate dehydrogenase (acetyl-transferring) kinase activity (2); MAP kinase kinase kinase kinase activity (1); RNA polymerase II CTD heptapeptide repeat kinase activity (4); calcium-dependent protein serine/threonine kinase activity (1); histone H2BS14 kinase activity (1); histone H3T3 kinase activity (2)
Aspect: molecular function
Evidence codes: IBA biological aspect of ancestor; IDA direct assay; IEA electronic annotation; IGI genetic interaction; IMP mutant phenotype; ISS sequence or structural similarity; NAS non-traceable author statement

Genes annotated directly (66):
- AKL1 (serine/threonine protein kinase AKL1): enables, IDA (has input SCD5) PMID:12956961; IDA (has input PAN1) PMID:29895620; IDA (has input ENT1) PMID:29895620; IMP (has input PAN1) PMID:29895620; 3 more
- ARK1 (serine/threonine protein kinase ARK1): enables, IMP PMID:10087264; IDA (has input SLA1) PMID:17978096; IDA (has input PAN1) PMID:17978096; IEA; 1 more
- ATG1 (serine/threonine protein kinase ATG1): enables, IDA PMID:22885598; IDA (has input ATG9; positively regulates autophagosome assembly; part of cytoplasm to vacuole targeting by the Cvt pathway; part of autophagy; has input ATG2) PMID:24440502; IDA (has input HOM3) PMID:25921291; IDA (has input AMD1) PMID:25921291; 7 more
- BUD32 (serine/threonine protein kinase BUD32): enables, IDA (has input GRX4) PMID:14519092; IMP (has input GRX4) PMID:14519092; IDA PMID:9305753; IEA; 1 more
- CBK1 (serine/threonine protein kinase CBK1): enables, IDA PMID:18715118; IEA; IBA
- CDC15 (serine/threonine protein kinase CDC15): enables, IDA (has input MOB1) PMID:11404483; IDA (has input DBF2) PMID:11404483; IDA (has input NUD1) PMID:23579499; IMP (has input NUD1) PMID:23579499; 2 more
- CDC28 (cyclin-dependent serine/threonine-protein kinase CDC28): enables, IDA (has input PDS1) PMID:12050115; IDA (has input SWE1) PMID:16096060; IDA (has input ASK1) PMID:17460120; IDA (has input HOF1) PMID:21498574; 15 more
- CDC5 (polo kinase CDC5): enables, IDA (has input HOF1) PMID:21498574; IBA
- CDC7 (serine/threonine protein kinase CDC7): enables, IDA (has input MCM2) PMID:10508166; IDA (has input MCM7) PMID:10508166; IDA (has input MCM3) PMID:10508166; IDA (has input DBF4) PMID:10508166; 27 more
- CHK1 (serine/threonine protein kinase CHK1): enables, IDA (part of DNA damage checkpoint signaling; has input PDS1) PMID:11390356; IEA; IBA
- CKA1 (casein kinase 2 catalytic subunit CKA1): enables, IDA PMID:8226802; IEA; IBA
- CKA2 (casein kinase 2 catalytic subunit CKA2): enables, IDA PMID:8226802; IEA; IBA
- CLA4 (serine/threonine protein kinase CLA4): enables, IDA (part of mitotic cell cycle; has input FUS2) PMID:22588722; IEA; IBA
- DBF2 (serine/threonine-protein kinase DBF2): enables, IDA (has input HOF1) PMID:21498574; IMP PMID:22573892; IDA PMID:8131744; IEA; 1 more
- DBF20 (serine/threonine-protein kinase DBF20): enables, IDA PMID:8131744; IEA; IBA
- DUN1 (serine/threonine protein kinase DUN1): enables, IDA (has input SOD1) PMID:24647101; IMP (has input SOD1) PMID:24647101; IEA; IBA
- ELM1 (serine/threonine protein kinase ELM1): enables, IDA (has input SNF1) PMID:12847291; IDA (has input SNF1) PMID:16201971; IDA PMID:9180279; IEA; 1 more
- ENV7 (putative serine/threonine protein kinase ENV7): enables, IEA; IBA; ISS PMID:9712705; ISS PMID:9817935
- FPK1 (serine/threonine protein kinase FPK1): enables, IDA (has input YPK1) PMID:19966303; IGI with KIN82 (has input YPK1) PMID:19966303; IMP (has input YPK1) PMID:19966303; IDA (has input AKL1) PMID:28069741; 3 more
- HOG1 (mitogen-activated protein kinase HOG1): enables, IDA (has input DOT1) PMID:38270553; IBA
- HRK1 (putative serine/threonine protein kinase HRK1): enables, IEA; IBA; ISS PMID:20404084
- HRR25 (serine/threonine protein kinase HRR25): enables, IDA PMID:1495994; IMP (has input MAM1) PMID:16990132; IMP (has input REC8) PMID:16990132; IDA (has input SEC23) PMID:21532587; 3 more
- HSL1 (protein kinase HSL1): enables, IDA (has input HSL7) PMID:11408575; IMP (has input HSL7) PMID:11408575; IDA (part of negative regulation of diacylglycerol biosynthetic process; has input PAH1; directly negatively regulates phosphatidate phosphatase activity) PMID:39009344; IEA; 1 more
- IPL1 (aurora kinase): enables, IDA (has input CNN1) PMID:22561345; IEA
- IRE1 (bifunctional endoribonuclease/protein kinase IRE1): enables, IDA PMID:8663458; IEA; IBA
- KDX1 (putative protein kinase KDX1): enables, IEA; ISS PMID:20489023
- KIN1 (serine/threonine protein kinase KIN1): enables, IDA PMID:1652871; IDA (has input SEC9) PMID:30305396; IDA PMID:8203145; IEA; 1 more
- KIN2 (serine/threonine protein kinase KIN2): enables, IDA PMID:8203145; IEA; IBA
- KIN4 (putative serine/threonine protein kinase KIN4): enables, IDA (has input BFA1) PMID:17967947; IMP (has input BFA1) PMID:24850890; IEA; IBA; 1 more
- KNS1 (serine/threonine protein kinase KNS1): enables, IDA (has input CKB1) PMID:25631054; IDA PMID:8910305; IMP PMID:8910305; IBA
- MCK1 (serine/threonine/tyrosine protein kinase MCK1): enables, IDA (has input ECO1) PMID:23314252; IEA; IBA
- MEK1 (serine/threonine protein kinase MEK1): enables, IMP PMID:10786836; IDA (has input HED1) PMID:27483004; IDA PMID:9832507; IDA (happens during meiotic prophase I; has input RED1) PMID:9832507; 2 more
- MPS1 (serine/threonine/tyrosine protein kinase MPS1): enables, IDA (has input SPC110) PMID:11278681; IDA (has input CNN1) PMID:22561345; IDA (has input ASK1; has input SPC34; has input DAD1; has input SPC19; has input DUO1) PMID:25382489; IDA (part of centromere clustering; has input STU1) PMID:42461244; 2 more
- MRK1 (putative serine/threonine protein kinase MRK1): enables, IEA; IBA; ISS PMID:7695629
- NPR1 (serine/threonine protein kinase NPR1): enables, IDA PMID:19780626; IEA; IBA
- PKH1 (serine/threonine protein kinase PKH1): enables, IDA (has input YPK1) PMID:10074427; IDA PMID:22918958; IEA; IBA
- PKH2 (serine/threonine protein kinase PKH2): enables, IDA (has input VPS27) PMID:22918958; IEA; IBA
- PRK1 (serine/threonine protein kinase PRK1): enables, IDA (has input SLA1) PMID:11739778; IDA (has input SCD5) PMID:12956961; IDA (has input YAP1801) PMID:13679512; IDA (has input PAN1) PMID:13679512; 7 more
- PSK1 (serine/threonine protein kinase PSK1): enables, IMP PMID:12372297; IEA; IBA
- PSK2 (serine/threonine protein kinase PSK2): enables, IDA PMID:12372297; IMP PMID:12372297; IEA; IBA
- RCK2 (serine/threonine protein kinase RCK2): enables, IDA PMID:11344302; IEA; IBA
- RIM11 (serine/threonine protein kinase RIM11): enables, IDA (has input IME1) PMID:7969131; IDA (has input UME6) PMID:9372955; IEA; IBA
- RIM15 (protein kinase RIM15): enables, IDA (has input IGO1) PMID:20471941; IDA (has input IGO2) PMID:20471941; IMP (has input IGO1) PMID:20471941; IMP (has input IGO2) PMID:20471941; 3 more
- RTK1 (putative serine/threonine protein kinase RTK1): enables, IEA; IBA; ISS PMID:20404084
- SAK1 (serine/threonine protein kinase SAK1): enables, IDA (has input SNF1) PMID:12748292; IMP PMID:12748292; IDA (has input SNF1) PMID:12847291; IDA (has input SNF1) PMID:16201971; 4 more
- SCH9 (serine/threonine protein kinase SCH9): enables, IDA (has input SKO1) PMID:17568771; IDA (has input HOM3) PMID:25921291; IDA (has input AMD1) PMID:25921291; IEA; 1 more
- SKM1 (putative serine/threonine protein kinase SKM1): enables, IEA; IBA; ISS PMID:9044278
- SKS1 (putative serine/threonine protein kinase SKS1): enables, IEA; IBA; ISS PMID:8948096
- SKY1 (serine/threonine protein kinase SKY1): enables, IDA (has input NPL3) PMID:11233987; IDA (has input GBP2) PMID:17517895; IEA; IBA
- SLT2 (mitogen-activated serine/threonine-protein kinase SLT2): enables, IDA (has input NAB2) PMID:20823268; IDA (has input SSN8) PMID:24554767; IEA
- SNF1 (AMP-activated serine/threonine-protein kinase catalytic subunit SNF1): enables, IDA (part of cellular response to glucose starvation; has input MIG1) PMID:11486005; IDA (has input SNF1) PMID:2557546; IDA (has input MIG1) PMID:27524664; IMP (has input MIG1) PMID:27524664; 4 more
- TDA1 (protein kinase TDA1): enables, IMP (has input HXK2) PMID:25593311; IEA
- TEL1 (DNA-binding protein kinase TEL1): enables, IMP (has input RIF1) PMID:25329891; IEA; IBA
- TOR1 (phosphatidylinositol kinase-related protein kinase TOR1): enables, IDA (has input YPK3) PMID:26582391; IDA (has input STM1; part of cellular response to nutrient) PMID:36691768; IDA (has input SER3) PMID:38127619; IEA; 1 more
- TOR2 (phosphatidylinositol kinase-related protein kinase TOR2): enables, IDA (has input YPK2) PMID:16055732; IMP (has input YPK2) PMID:16055732; IDA (has input YPK1) PMID:22307609; IEA; 1 more
- TOS3 (serine/threonine protein kinase TOS3): enables, IDA (has input SNF1) PMID:12847291; IDA (has input SNF1) PMID:16201971; IEA; IBA
- VHS1 (putative serine/threonine protein kinase VHS1): enables, IDA (has input SIP5) PMID:29249654; IEA; IBA
- VPS15 (ubiquitin-binding serine/threonine protein kinase VPS15): enables, IDA (has input VPS15) PMID:7989323; IEA; IBA
- YAK1 (serine/threonine protein kinase YAK1): enables, IDA PMID:21255108; IMP PMID:21255108; IBA
- YCK1 (serine/threonine protein kinase YCK1): enables, IDA PMID:8474447; IEA; IBA
- YCK2 (serine/threonine protein kinase YCK2): enables, IDA PMID:8474447; IEA; IBA
- YCK3 (casein kinase YCK3): enables, IEA; IBA; ISS PMID:8816449
- YGK3 (serine/threonine protein kinase YGK3): enables, IMP PMID:10958669; IEA
- YPK1 (serine/threonine protein kinase YPK1): enables, IMP PMID:10825204; IDA PMID:19966303; IDA (has input ORM1) PMID:22080611; IDA (has input ORM2) PMID:22080611; 4 more
- YPK2 (putative protein kinase YPK2): enables, IDA (has input MYO5) PMID:16478726; IMP (has input MYO5) PMID:16478726; IEA; IBA
- YPK3 (putative protein kinase YPK3): enables, IDA (has input RPS6B; has input RPS6A) PMID:26582391; IGI with YPK3, YPK2 (has input RPS6B; has input RPS6A) PMID:26582391; IMP (has input RPS6B; has input RPS6A) PMID:26582391; IEA; 1 more

Genes annotated directly: enables, IEA; IBA (23):
- FRK1 (protein kinase FRK1)
- GIN4 (protein kinase GIN4)
- HAL5 (protein kinase HAL5)
- IME2 (protein kinase IME2)
- KCC4 (serine/threonine protein kinase)
- KIC1 (putative serine/threonine protein kinase KIC1)
- KIN3 (serine/threonine protein kinase KIN3)
- KIN82 (putative serine/threonine protein kinase KIN82)
- KKQ8 (putative serine/threonine protein kinase KKQ8)
- KSP1 (putative serine/threonine protein kinase KSP1)
- MEC1 (protein kinase MEC1)
- PKC1 (protein kinase C)
- PKH3 (protein kinase PKH3)
- PRR1 (serine/threonine protein kinase PRR1)
- PRR2 (serine/threonine protein kinase PRR2)
- PTK1 (putative serine/threonine protein kinase PTK1)
- PTK2 (protein kinase PTK2)
- RCK1 (putative serine/threonine protein kinase RCK1)
- RIO1 (protein kinase RIO1)
- SAT4 (serine/threonine protein kinase SAT4)
- SPS1 (putative serine/threonine protein kinase SPS1)
- STE20 (mitogen-activated protein kinase kinase kinase kinase STE20)
- YPL150W (non-specific serine/threonine protein kinase)

Genes annotated directly: enables, IEA (16):
- SWE1 (tyrosine protein kinase SWE1)
- TPK3 (cAMP-dependent protein kinase catalytic subunit TPK3)
- NNK1 (protein kinase NNK1)
- BCK1 (mitogen-activated protein kinase kinase kinase BCK1)
- SSN3 (cyclin-dependent serine/threonine protein kinase SSN3)
- TPK2 (cAMP-dependent protein kinase catalytic subunit TPK2)
- IKS1 (protein kinase IKS1)
- SSK22 (mitogen-activated protein kinase kinase kinase SSK22)
- ISR1 (putative protein kinase ISR1)
- TPK1 (cAMP-dependent protein kinase catalytic subunit TPK1)
- RIO2 (protein kinase RIO2)
- BUB1 (protein kinase BUB1)
- ALK2 (protein kinase ALK2)
- ALK1 (protein kinase ALK1)
- FMP48 (protein kinase FMP48)
- GCN2 (serine/threonine-protein kinase GCN2)

Genes annotated directly: enables, IBA (5):
- FMP52 (Fmp52p)
- CAK1 (cyclin-dependent protein kinase-activating kinase CAK1)
- FUS3 (mitogen-activated serine/threonine-protein kinase FUS3)
- KSS1 (mitogen-activated serine/threonine-protein kinase KSS1)
- RAD53 (serine/threonine/tyrosine protein kinase RAD53)

Complexes and other annotated entities (25):
- Monopolin complex: enables, NAS PMID:16990132
- Casein kinase II complex, CKA1-CKA2 variant: enables, IDA PMID:16265593
- Casein kinase II complex, CKA2 variant: enables, IDA PMID:16265593
- TORC1 serine/threonine-protein kinase complex, TOR2 variant: enables, NAS PMID:26582391
- Snf1 protein kinase complex variant SIP2: enables, IDA PMID:12393914
- UTP-C complex variant 2: enables, NAS PMID:17515605
- Casein kinase II complex, CKA1 variant: enables, IDA PMID:16265593
- CURI complex variant 1: enables, IDA PMID:17452446
- Snf1 protein kinase complex variant SIP1: enables, IDA PMID:12393914
- TORC2 complex: enables, NAS PMID:26582391
- ATG1/ULK1 protein kinase complex: enables, NAS PMID:18287526
- CURI complex variant 3: enables, IDA PMID:17452446
- Snf1 protein kinase complex variant GAL83: enables, IDA PMID:23184934
- ATR-ATRIP DNA damage-sensing kinase complex: enables, IDA PMID:27129217
- Gin4 serine/threonine kinase complex: enables, IDA PMID:12058072
- Phosphatidylinositol 3-kinase complex II: enables, NAS PMID:7989323
- UTP-C complex variant 1: enables, NAS PMID:17515605
- DBF2-MOB1 protein kinase complex: enables, IDA PMID:22573892
- CLA4-BEM1-CDC24 polarity complex: enables, IDA PMID:11113154
- Chromosomal passenger complex: enables, IDA PMID:21727193
- Ire1 serine/threonine-protein kinase/endoribonuclease complex: enables, IDA PMID:8663458
- DBF4-dependent CDC7 kinase complex: enables, IDA PMID:17018296; IDA (has input CTF19) PMID:28938124
- TORC1 serine/threonine-protein kinase complex, TOR1 variant: enables, NAS PMID:26582391
- UTP-C complex variant 3: enables, NAS PMID:17515605
- CURI complex variant 2: enables, IDA PMID:17452446

Further genes annotated to more specific terms (15):
GAL83 SIP1 STE11 CMK2 KIN28 PKP2 SGV1 SIP2 CMK1 PHO85 PKP1 SNF4 SMK1 CTK1 SSK2
